Structure: whole organism (part 5 of 26)
Species: Danio rerio
Database: Alliance of Genome Resources curated wild-type expression
Description: Anatomical structure that is an individual member of Danio rerio.
Identifier: ZFA:0001094
Synonyms: multi-cellular organism
Parent terms: is a anatomical structure
Child terms with annotated genes: male organism (1486); female organism (1711); compound organ (8916); embryonic structure (3546); organism subdivision (6641); anatomical system (9646); portion of organism substance (351); cell (3033)
Aspect: zebrafish anatomy
Further genes annotated only to more specific terms: 4514

Genes expressed here, continued:
- ndr2 (nodal-related 2): (Gastrula:75%-epiboly, RT-PCR) PMID:36149406; (Gastrula:50%-epiboly, RT-PCR) PMID:36149406; 11 more
- dlc: (Segmentation:14-19 somites, RNA in situ) PMID:24871948; (Pharyngula:Prim-15, RNA-seq) PMID:33230303; 5 more
- slbp2: (Segmentation:5-9 somites, RT-PCR) PMID:30695021; (Cleavage:64-cell, RT-PCR) PMID:30695021; 17 more
- rftn2 (raftlin family member 2): (Cleavage:8-cell, RNA in situ) PMID:20423468; (Cleavage:64-cell, RNA in situ) PMID:20423468; 4 more
- cenpp: (Segmentation:14-19 somites, RNA in situ); (Gastrula:Bud, RNA in situ); 32 more
- ndufb7: (Gastrula:Bud, RNA in situ); (Segmentation:14-19 somites, RNA in situ); 33 more
- man2a1: (Larval:Day 5, RT-PCR) PMID:28546340
- agrn: (Pharyngula:High-pec, RT-PCR) PMID:17110391; (Blastula:Sphere, RT-PCR) PMID:17110391; 40 more
- myt1a: (Gastrula:Germ-ring, RT-PCR) PMID:27358179; (Segmentation:5-9 somites, RT-PCR) PMID:27358179; 37 more
- alp3: (Larval:Days 7-13, RT-PCR) PMID:23091474
- rbbp8 (retinoblastoma binding protein 8): (Pharyngula:Prim-5, RNA in situ); (Pharyngula:High-pec, RNA in situ); 33 more
- mir210: (Pharyngula:Prim-5, RNA in situ) PMID:30593510; (Segmentation:10-13 somites, RNA in situ) PMID:30593510
- slc6a19a.2: (Hatching:Long-pec, RT-PCR) PMID:31683705
- yipf2: (Segmentation:14-19 somites, RNA in situ); (Blastula:1k-cell, RNA in situ); 32 more
- soul5: (Larval:Day 5, RNA-seq) PMID:35514229
- npas3: (Hatching:Long-pec, RT-PCR) PMID:23408798; (Pharyngula:Prim-5, RT-PCR) PMID:23408798; 1 more
- as3mt: (Segmentation:14-19 somites, RT-PCR) PMID:29361514; (Blastula:Dome, RT-PCR) PMID:29361514; 34 more
- nid1b: (Pharyngula:Prim-5, RT-PCR) PMID:29169924; (Hatching:Long-pec, RT-PCR) PMID:29169924
- ugt2b1: (Adult, RT-PCR) PMID:24728488
- ncs1a: (Larval:Day 5, RT-PCR) PMID:35138910; (Hatching:Long-pec, western) PMID:15898063
- pleca: (Segmentation:1-4 somites, RNA in situ); (Segmentation:14-19 somites, RNA in situ); 2 more
- clmpa: (Gastrula:Shield, RT-PCR) PMID:39763071; (Blastula:Sphere, RT-PCR) PMID:39763071; 8 more
- rln3b: (Pharyngula:Prim-5, RT-PCR) PMID:19780785; (Hatching:Long-pec, RT-PCR) PMID:19780785; 6 more
- prickle1a (prickle homolog 1a): (Blastula:High, RT-PCR) PMID:34083748; (Gastrula:75%-epiboly, western) PMID:22615492; 11 more
- sirt1: (Larval:Day 4, western) PMID:31386694; (Segmentation:14-19 somites, RNA in situ) PMID:17938244; 12 more
- mtch2 (mitochondrial carrier homolog 2): (Gastrula:Shield, RT-PCR) PMID:27468124; (Gastrula:50%-epiboly, RT-PCR) PMID:27468124; 31 more
- fxyd11: (Segmentation:5-9 somites, RT-PCR) PMID:21423371; (Larval:Protruding-mouth, RT-PCR) PMID:21423371; 6 more
- rxfp2l: (Larval:Days 7-13, RT-PCR) PMID:21857967; (Larval:Protruding-mouth, RT-PCR) PMID:26173401; 6 more
- zp3b (zona pellucida glycoprotein 3b): (Segmentation:5-9 somites, RNA in situ); (Cleavage:16-cell, RNA in situ); 32 more
- pax7a: (Pharyngula:Prim-25, RT-PCR) PMID:33789631; (Gastrula:90%-epiboly, RT-PCR) PMID:30930855; 8 more
- vegfd: (Pharyngula:Prim-25, RT-PCR) PMID:24903752; (Pharyngula:Prim-25, RT-PCR) PMID:17466267; 21 more
- ctnnb2: (Larval:Day 5, RT-PCR) PMID:36827861; (Cleavage:16-cell, RNA in situ) PMID:32702011
- idh2: (Cleavage:2-cell, RNA in situ) PMID:24588364; (Gastrula:Germ-ring, RNA in situ) PMID:24588364; 30 more
- ccl34b.1: (Larval:Day 4, RT-PCR) PMID:18482437; (Larval:Days 14-20, RT-PCR) PMID:18482437; 12 more
- col5a2b: (Blastula:1k-cell, expression assay) PMID:26256560; (Gastrula:90%-epiboly, expression assay) PMID:26256560; 31 more
- tmsb2 (thymosin beta 2): (Gastrula:Bud, RNA in situ) PMID:24732964; (Zygote:1-cell, RNA in situ) PMID:24732964; 1 more
- cct3: (Larval:Protruding-mouth, western) PMID:29320728
- tex264a: (Blastula:Dome, RNA in situ); (Pharyngula:Prim-15, RNA in situ); 32 more
- thpo: (Larval:Day 4, RT-PCR) PMID:35622056
- plxna2: (Hatching:Long-pec, RT-PCR) PMID:27452696
- nexn: (Hatching:Long-pec, western) PMID:19881492; (Hatching:Long-pec, RT-PCR) PMID:19881492
- cebpa: (Hatching:Pec-fin, RT-PCR) PMID:28841206; (Pharyngula:Prim-25, RT-PCR) PMID:28841206; 18 more
- lpin1a: (Adult, RT-PCR) PMID:22623957; (Adult, RT-PCR) PMID:33456573; 15 more
- dlst: (Larval:Protruding-mouth, RT-PCR) PMID:25697682
- dre-mir-429: (Adult, RT-PCR) PMID:27267425
- asic1b: (Adult, RT-PCR) PMID:23943873
- nfixb: (Segmentation:26+ somites, RT-PCR) PMID:23482488; (Zygote:1-cell, RT-PCR) PMID:23482488; 35 more
- shox: (Larval:Day 5, RT-PCR) PMID:27861128; (Larval:Day 4, RT-PCR) PMID:25483930; 10 more
- zgc:113298: (Cleavage:8-cell, RNA in situ); (Segmentation:10-13 somites, RNA in situ); 32 more
- nuf2: (Segmentation:10-13 somites, RNA in situ); (Gastrula:Germ-ring, RNA in situ); 7 more
- dap3: (Adult, RT-PCR) PMID:15994372
- im:7160157: (Blastula:30%-epiboly, RNA in situ); (Pharyngula:Prim-15, RNA in situ); 32 more
- ghsrb: (Gastrula:75%-epiboly, RT-PCR) PMID:24928276; (Segmentation:5-9 somites, RT-PCR) PMID:24928276; 16 more
- oprd1b (opioid receptor, delta 1b): (Larval:Days 21-29, RT-PCR) PMID:18082336; (Segmentation:20-25 somites, RT-PCR) PMID:18082336; 42 more
- si:dkey-17e16.9: (Pharyngula:High-pec, RT-PCR) PMID:26456699; (Pharyngula:Prim-15, RT-PCR) PMID:26456699; 8 more
- rom1a: (Larval:Days 7-13, RT-PCR) PMID:36697720
- klf2a: (Blastula:High, RT-PCR) PMID:15890331; (Pharyngula:Prim-15, western) PMID:23507969; 27 more
- notum1b (notum, palmitoleoyl-protein carboxylesterase b): (Pharyngula:High-pec, RNA in situ); (Cleavage:32-cell, RNA in situ); 32 more
- cav4a: (Hatching:Long-pec, RT-PCR) PMID:32733088; (Adult, RT-PCR) PMID:32733088
- hif1ab: (Cleavage:8-cell, RT-PCR) PMID:23461336; (Cleavage:8-cell, RT-PCR) PMID:25347788; 197 more
- tenm3: (Adult, RT-PCR) PMID:27951453
- spop: (Blastula:Sphere, RT-PCR) PMID:22951640; (Segmentation:14-19 somites, RT-PCR) PMID:22951640; 1 more
- arhgef18b: (Segmentation:26+ somites, RT-PCR) PMID:25139857
- hnrnpr: (Segmentation:26+ somites, RNA in situ); (Blastula:30%-epiboly, RNA in situ); 26 more
- cart4: (Hatching:Long-pec, RT-PCR) PMID:22700585
- bsg: (Cleavage:8-cell, RNA in situ); (Gastrula:Bud, RNA in situ); 32 more
- mov10l1 (Mov10 like RNA helicase 1): (Blastula:Sphere, RT-PCR) PMID:35886872; (Blastula:512-cell, RT-PCR) PMID:35886872; 21 more
- ugt5a5: (Pharyngula:Prim-5, RT-PCR) PMID:24667232; (Hatching:Long-pec, RT-PCR) PMID:24667232; 5 more
- napaa: (Gastrula:Bud, RNA in situ) PMID:23725763; (Gastrula:Shield, RNA in situ) PMID:23725763; 1 more
- bmal1b: (Larval:Day 5, RT-PCR) PMID:28680128; (Larval:Day 5, RT-PCR) PMID:25544291; 4 more
- epb41l5: (Larval:Protruding-mouth, western) PMID:17092952
- anxa3a: (Larval:Day 5, RNA-seq) PMID:32455839
- anxa2b: (Segmentation:10-13 somites, RNA in situ); (Gastrula:90%-epiboly, RNA in situ); 32 more
- oprk1: (Gastrula:Bud, RT-PCR) PMID:18082336; (Blastula:High, RT-PCR) PMID:18082336; 42 more
- slit1b: (Pharyngula:Prim-5, RNA in situ) PMID:19605629
- actn1: (Gastrula:50%-epiboly, RT-PCR) PMID:22253474; (Larval:Days 7-13, RT-PCR) PMID:19842183; 47 more
- snord118b.4: (Larval:Protruding-mouth, RT-PCR) PMID:32359472; (Larval:Day 4, RT-PCR) PMID:32359472
- yju2: (Cleavage:16-cell, RNA in situ); (Hatching:Pec-fin, RNA in situ); 32 more
- dmxl2 (Dmx like 2): (Gastrula:Shield, RNA in situ) PMID:24802872
- adamts5: (Segmentation:5-9 somites, RT-PCR) PMID:25879701; (Cleavage:2-cell, RT-PCR) PMID:25879701; 37 more
- aqp3a: (Larval:Protruding-mouth, RT-PCR) PMID:26287615
- cox4i1: (Blastula:512-cell, RNA in situ); (Gastrula:75%-epiboly, RNA in situ); 33 more
- rdh8b: (Larval:Day 5, RT-PCR) PMID:36934645
- etv5b: (Segmentation:10-13 somites, RT-PCR) PMID:26056731; (Blastula:30%-epiboly, RT-PCR) PMID:18442396; 5 more
- si:ch211-248k15.2 (si:ch211-248k15.2): (Blastula:128-cell, RNA in situ); (Cleavage:64-cell, RNA in situ); 32 more
- hspb1: (Segmentation:10-13 somites, RT-PCR) PMID:17888590; (Segmentation:10-13 somites, RNA in situ) PMID:18161059; 47 more
- atg10 (ATG10 autophagy related 10 homolog (S. cerevisiae)): (Pharyngula:High-pec, RNA in situ); (Segmentation:26+ somites, RNA in situ); 32 more
- agap3: (Larval:Protruding-mouth, RT-PCR) PMID:39081296
- camk2g1: (Blastula:512-cell, RNA in situ) PMID:17103413; (Larval:Days 7-13, RT-PCR) PMID:34346310; 7 more
- npy (neuropeptide Y): (Larval:Day 4, RT-PCR) PMID:26727958; (Larval:Day 5, RT-PCR) PMID:26727958; 4 more
- mta3: (Segmentation:1-4 somites, RNA in situ) PMID:19864643; (Segmentation:10-13 somites, RNA in situ) PMID:19864643; 2 more
- tcnbb: (Larval:Protruding-mouth, RT-PCR) PMID:30237171; (Larval:Day 5, RT-PCR) PMID:30237171; 8 more
- cdkn1d: (Adult, RT-PCR) PMID:29072584
- cul2: (Hatching:Long-pec, western) PMID:18372249
- necab1: (Hatching:Long-pec, RT-PCR) PMID:22082871; (Pharyngula:Prim-5, RT-PCR) PMID:22082871
- c3a.5: (Pharyngula:Prim-15, RT-PCR) PMID:24926798; (Larval:Day 6, RT-PCR) PMID:24926798; 12 more
- smyd5: (Segmentation:20-25 somites, RNA in situ); (Cleavage:32-cell, RNA in situ); 56 more
- cnr1: (Larval:Days 7-13, RT-PCR) PMID:19071191; (Larval:Days 7-13, RT-PCR) PMID:26727958; 23 more
- pip4k2aa (phosphatidylinositol-5-phosphate 4-kinase, type II, alpha a): (Hatching:Long-pec, western) PMID:23542014; (Pharyngula:Prim-5, RT-PCR) PMID:23542014; 11 more
- macroh2a2: (Pharyngula:High-pec, RT-PCR) PMID:19734898; (Hatching:Long-pec, RT-PCR) PMID:19734898; 6 more
- lmo7a: (Gastrula:90%-epiboly, RNA in situ) PMID:19035355; (Blastula:Sphere, RNA in situ) PMID:19035355; 22 more
- pparab: (Blastula:256-cell, RT-PCR) PMID:30358936; (Hatching:Long-pec, RT-PCR) PMID:24552713; 23 more
- eif4g2b: (Segmentation:5-9 somites, RNA in situ) PMID:17237356; (Segmentation:26+ somites, RNA in situ) PMID:17237356
- gbp2: (Pharyngula:Prim-5, RT-PCR) PMID:19779068
- mfap4.2: (Pharyngula:Prim-25, RT-PCR) PMID:32678226; (Hatching:Pec-fin, RT-PCR) PMID:32678226; 24 more
- myl6: (Zygote:1-cell, RNA in situ); (Cleavage:32-cell, RNA in situ); 32 more
- phf21ab: (Blastula:128-cell, RT-PCR) PMID:22770980; (Blastula:Oblong, RT-PCR) PMID:22770980; 33 more
- slc25a5: (Blastula:High, RNA in situ); (Segmentation:14-19 somites, RNA in situ); 41 more
- ttll11: (Gastrula:90%-epiboly, RT-PCR) PMID:36414642; (Cleavage:8-cell, RT-PCR) PMID:36414642; 7 more
- mark4a: (Cleavage:2-cell, RNA in situ); (Segmentation:5-9 somites, RNA in situ); 32 more
- bnip3lb: (Gastrula:90%-epiboly, RNA in situ) PMID:21792176; (Blastula:30%-epiboly, RNA in situ) PMID:21792176; 8 more
- cntnap2b: (Hatching:Long-pec, RT-PCR) PMID:34083748; (Larval:Days 7-13, RT-PCR) PMID:34083748; 5 more
- alpi.1: (Larval:Days 7-13, RT-PCR) PMID:23091474
- zgc:113054: (Larval:Day 5, RT-PCR) PMID:25965179; (Pharyngula:Prim-5, RT-PCR) PMID:25965179; 4 more
- rassf1: (Gastrula:Bud, RNA in situ); (Gastrula:Germ-ring, RNA in situ); 7 more
- jmjd7: (Hatching:Long-pec, RNA in situ); (Pharyngula:Prim-25, RNA in situ); 2 more
- nfil3-5: (Pharyngula:Prim-25, RT-PCR) PMID:26278158; (Larval:Day 5, RT-PCR) PMID:26278158; 8 more
- notum1a: (Blastula:Sphere, RNA in situ) PMID:23922899
- pxmp4 (peroxisomal membrane protein 4): (Segmentation:14-19 somites, RNA in situ); (Blastula:512-cell, RNA in situ); 32 more
- mynn (myoneurin): (Segmentation:10-13 somites, RNA in situ) PMID:35712083; (Zygote:1-cell, RNA in situ) PMID:35712083; 1 more
- rnf121: (Blastula:128-cell, RNA in situ); (Segmentation:20-25 somites, RNA in situ); 32 more
- vdac1: (Segmentation:14-19 somites, RNA in situ); (Cleavage:4-cell, RT-PCR) PMID:27859782; 37 more
- ly6m6: (Pharyngula:Prim-15, RT-PCR) PMID:26113395; (Zygote:1-cell, RT-PCR) PMID:26113395; 63 more
- ccr8.1: (Segmentation:1-4 somites, RT-PCR) PMID:19022503; (Larval:Days 7-13, RT-PCR) PMID:19022503; 41 more
- fgf20a: (Pharyngula:Prim-15, RNA in situ) PMID:36841347; (Larval:Day 5, RT-PCR) PMID:21621510; 13 more
- ubn2a: (Pharyngula:Prim-15, RT-PCR) PMID:30174136
- cplx2b: (Hatching:Long-pec, RT-PCR) PMID:39768162
- fer: (Blastula:1k-cell, RNA in situ) PMID:25184253; (Cleavage:32-cell, RNA in situ) PMID:25184253; 20 more
- pax6a: (Pharyngula:Prim-25, northern) PMID:1352238; (Pharyngula:Prim-15, RT-PCR) PMID:33449448; 3 more
- tjp2a: (Blastula:Sphere, RNA in situ) PMID:17632043; (Gastrula:Shield, RNA in situ) PMID:17632043; 1 more
- tlr20f: (Cleavage:32-cell, RT-PCR) PMID:16552074; (Larval:Protruding-mouth, RT-PCR) PMID:16552074; 41 more
- ccl19a.1: (Larval:Day 4, RT-PCR) PMID:18482437; (Gastrula:75%-epiboly, RT-PCR) PMID:18482437; 42 more
- elovl1a: (Segmentation:5-9 somites, RNA in situ) PMID:27078170; (Larval:Day 5, RT-PCR) PMID:42155613
- prkcbb: (Pharyngula:Prim-25, RT-PCR) PMID:19540320; (Pharyngula:Prim-5, RT-PCR) PMID:19540320
- slc48a1b: (Hatching:Long-pec, RNA in situ) PMID:30248094; (Segmentation:14-19 somites, RNA in situ) PMID:18418376; 5 more
- pcdh18b: (Gastrula:75%-epiboly, RT-PCR) PMID:20463883; (Segmentation:1-4 somites, RT-PCR) PMID:20463883; 4 more
- fabp4a (fatty acid binding protein 4a): (Hatching:Long-pec, RT-PCR) PMID:38184705; (Larval:Day 6, RT-PCR) PMID:19366995; 5 more
- mst1rb: (Gastrula:Germ-ring, expression assay) PMID:23234507; (Blastula:30%-epiboly, expression assay) PMID:23234507; 27 more
- smyd1b: (Segmentation:20-25 somites, RT-PCR) PMID:26544721; (Gastrula:Bud, RT-PCR) PMID:26544721; 5 more
- psmc1a: (Larval:Days 7-13, RT-PCR) PMID:37256609
- dpm3: (Blastula:30%-epiboly, RT-PCR) PMID:27291147; (Cleavage:8-cell, RT-PCR) PMID:27291147; 37 more
- gpr39: (Larval:Day 5, RNA-seq) PMID:32455839
- atg2b: (Larval:Day 4, RT-PCR) PMID:36232766
- myt1la: (Pharyngula:Prim-5, RT-PCR) PMID:25232846; (Pharyngula:High-pec, RT-PCR) PMID:25232846; 10 more
- anxa5b (annexin A5b): (Larval:Day 5, RT-PCR) PMID:42155613; (Hatching:Pec-fin, RT-PCR) PMID:31662245
- ccr14: (Blastula:Dome, RT-PCR) PMID:19022503; (Blastula:High, RT-PCR) PMID:19022503; 41 more
- ybey: (Pharyngula:High-pec, RNA in situ); (Blastula:128-cell, RNA in situ); 32 more
- il22: (Juvenile:Days 30-44, RT-PCR) PMID:28365195; (Larval:Protruding-mouth, RT-PCR) PMID:23999050; 5 more
- cyp3c2: (Gastrula:50%-epiboly, RT-PCR) PMID:25073111; (Blastula:128-cell, RT-PCR) PMID:25073111; 29 more
- cbln4: (Pharyngula:High-pec, RT-PCR) PMID:21683091; (Hatching:Long-pec, RT-PCR) PMID:21683091; 3 more
- dicer1: (Blastula:256-cell, RT-PCR) PMID:26124959; (Hatching:Long-pec, RT-PCR) PMID:26124959; 11 more
- mt-tl1: (Pharyngula:Prim-5, expression assay) PMID:29486245
- rbm8a: (Pharyngula:Prim-5, RNA in situ); (Gastrula:50%-epiboly, RT-PCR) PMID:41797481; 38 more
- nf2b: (Pharyngula:Prim-25, RT-PCR) PMID:29859190
- tapbp.1 (TAP binding protein (tapasin), tandem duplicate 1): (Segmentation:10-13 somites, RNA in situ); (Segmentation:5-9 somites, RNA in situ); 7 more
- hdac4: (Larval:Day 6, western) PMID:22676467; (Gastrula:Germ-ring, RNA in situ) PMID:29633426; 19 more
- brd4: (Blastula:Sphere, western) PMID:18498094; (Blastula:256-cell, western) PMID:18498094; 3 more
- pagr1: (Blastula:256-cell, RT-PCR) PMID:22566537; (Gastrula:Shield, RT-PCR) PMID:22566537; 23 more
- chst12a: (Cleavage:2-cell, RNA in situ) PMID:25793894
- notch3: (Pharyngula:Prim-5, RNA in situ) PMID:18712783; (Pharyngula:Prim-15, RNA-seq) PMID:33230303; 3 more
- crk (CRK proto-oncogene, adaptor protein): (Gastrula:90%-epiboly, RT-PCR) PMID:17670792; (Gastrula:Germ-ring, RT-PCR) PMID:17670792; 25 more
- cited2: (Adult, RT-PCR) PMID:30126845; (Hatching:Long-pec, expression assay) PMID:29213239
- gb:am422085: (Blastula:128-cell, RT-PCR) PMID:17490614; (Blastula:Sphere, RT-PCR) PMID:17490614
- nudt18: (Gastrula:75%-epiboly, RNA in situ); (Blastula:256-cell, RNA in situ); 32 more
- bglapl (bone gamma-carboxyglutamate (gla) protein, like): (Juvenile:Days 45-89, RT-PCR) PMID:23043290; (Larval:Days 14-20, RT-PCR) PMID:23043290; 3 more
- mcl1a: (Segmentation:10-13 somites, RNA in situ); (Gastrula:75%-epiboly, RNA in situ); 60 more
- hdac1 (histone deacetylase 1): (Segmentation:10-13 somites, RNA in situ) PMID:17716875; (Segmentation:10-13 somites, RNA in situ) PMID:15944187; 130 more
- mllt3: (Cleavage:8-cell, RT-PCR) PMID:35429189; (Cleavage:2-cell, RNA in situ) PMID:35429189; 39 more
- tbp: (Gastrula:Bud, western) PMID:18046332; (Cleavage:8-cell, RNA in situ); 142 more
- nr2f5: (Gastrula:75%-epiboly, RT-PCR) PMID:24422634
- wnt9a: (Pharyngula:Prim-5, RT-PCR) PMID:21911385; (Pharyngula:Prim-5, RT-PCR); 28 more
- nrip1a (nuclear receptor interacting protein 1a): (Hatching:Long-pec, RNA in situ); (Pharyngula:High-pec, RNA in situ)
- zdhhc15b: (Gastrula:Germ-ring, RT-PCR) PMID:26095893; (Gastrula:Germ-ring, RT-PCR) PMID:27235108; 52 more
- ifi27.1: (Larval:Day 5, RT-PCR) PMID:41588186; (Larval:Day 5, RT-PCR) PMID:36949945
- amph: (Blastula:Sphere, RT-PCR) PMID:26927518; (Blastula:Sphere, RT-PCR) PMID:31301200; 36 more
- ddx19a: (Gastrula:90%-epiboly, RNA in situ); (Hatching:Long-pec, RNA in situ); 32 more
- fancg: (Blastula:128-cell, RNA in situ); (Pharyngula:Prim-25, RT-PCR) PMID:19101574; 78 more
- eif2s1b: (Hatching:Pec-fin, RNA-seq) PMID:35457018; (Segmentation:14-19 somites, RNA in situ); 3 more
- yif1b: (Cleavage:16-cell, RNA in situ); (Gastrula:50%-epiboly, RNA in situ); 32 more
- tmem230a: (Blastula:30%-epiboly, RT-PCR) PMID:28542953; (Cleavage:8-cell, RT-PCR) PMID:28542953; 11 more
- slc6a1a: (Larval:Days 7-13, RT-PCR) PMID:34083748; (Larval:Day 4, RT-PCR) PMID:34083748; 1 more
- eif3hb (eukaryotic translation initiation factor 3, subunit H, b): (Hatching:Long-pec, RT-PCR) PMID:20503360; (Segmentation:10-13 somites, RNA in situ) PMID:20503360; 10 more
- rab11al: (Adult, RT-PCR) PMID:21273506
- emc1: (Cleavage:16-cell, RNA in situ); (Blastula:30%-epiboly, RNA in situ); 32 more
- r3hdml: (Larval:Protruding-mouth, RT-PCR) PMID:26963759; (Pharyngula:Prim-5, RT-PCR) PMID:26963759; 1 more
- pcolceb: (Pharyngula:Prim-25, western) PMID:30411347; (Pharyngula:Prim-15, western) PMID:30411347; 3 more
- nkx2.2a: (Hatching:Pec-fin, RT-PCR) PMID:17335795; (Pharyngula:High-pec, RT-PCR) PMID:17335795; 17 more
- foxl2a: (Larval:Days 21-29, RT-PCR) PMID:28575219; (Juvenile:Days 30-44, RT-PCR) PMID:28575219; 1 more
- mylka: (Segmentation:1-4 somites, RNA in situ) PMID:17084355; (Cleavage:8-cell, RNA in situ) PMID:17084355; 1 more
- def6c: (Hatching:Long-pec, RT-PCR) PMID:24177263; (Larval:Protruding-mouth, RT-PCR) PMID:24177263; 2 more
- rhoh (ras homolog family member H): (Adult, RT-PCR) PMID:15894457
- aldh3b1: (Hatching:Long-pec, RT-PCR) PMID:32980661
- wsb1 (WD repeat and SOCS box containing 1): (Blastula:512-cell, RT-PCR) PMID:18535746; (Gastrula:Bud, RT-PCR) PMID:18535746; 21 more
- map1lc3a: (Pharyngula:Prim-25, RNA in situ); (Hatching:Pec-fin, RT-PCR) PMID:25051050; 13 more
- nup43: (Larval:Protruding-mouth, RT-PCR) PMID:28611029; (Segmentation:14-19 somites, RNA in situ); 1 more
- tsc1a: (Segmentation:20-25 somites, RNA in situ); (Pharyngula:Prim-15, RNA in situ); 14 more
- pomcb: (Larval:Day 4, RT-PCR) PMID:22245570; (Larval:Days 7-13, RT-PCR) PMID:33248229; 1 more
- zw10: (Larval:Day 5, RT-PCR) PMID:37718532
- bmp2a: (Gastrula:Shield, RT-PCR) PMID:22613031; (Gastrula:Shield, RT-PCR) PMID:23873367; 33 more
- senp5: (Blastula:30%-epiboly, RNA in situ); (Blastula:1k-cell, RNA in situ); 32 more
- unc119a1: (Cleavage:2-cell, RT-PCR) PMID:31055152; (Segmentation:14-19 somites, RT-PCR) PMID:31055152; 6 more
- zic2b: (Pharyngula:Prim-5, RT-PCR) PMID:27146468; (Hatching:Long-pec, RT-PCR) PMID:27146468; 3 more
- ptmab: (Larval:Protruding-mouth, RT-PCR) PMID:18351673; (Blastula:Sphere, RT-PCR) PMID:18351673; 6 more
- mc1r: (Pharyngula:Prim-5, RT-PCR) PMID:17707598; (Pharyngula:Prim-5, RT-PCR) PMID:22245570; 13 more
- pdcd10a: (Segmentation:10-13 somites, RNA in situ) PMID:20592472; (Segmentation:10-13 somites, RNA in situ) PMID:22182521; 1 more
- kiaa0319l: (Pharyngula:Prim-5, RNA in situ) PMID:30950042; (Segmentation:5-9 somites, RNA in situ) PMID:30950042
- rasgef1bb (RasGEF domain family, member 1Bb): (Pharyngula:Prim-15, RNA in situ); (Gastrula:50%-epiboly, RT-PCR) PMID:17239665; 33 more
- mir9-7: (Pharyngula:Prim-15, expression assay) PMID:26673698; (Pharyngula:Prim-5, expression assay) PMID:26673698
- cops2: (Gastrula:Shield, RNA in situ); (Zygote:1-cell, RNA in situ); 32 more
- lect2.1: (Larval:Day 5, RT-PCR) PMID:38891786; (Segmentation:26+ somites, RT-PCR) PMID:25139857; 2 more
- si:rp71-1c10.9: (Gastrula:50%-epiboly, RNA in situ); (Segmentation:1-4 somites, RNA in situ); 32 more
- rxfp3.2a: (Larval:Protruding-mouth, RT-PCR) PMID:24147554
- dnajc5ab: (Segmentation:14-19 somites, RNA in situ); (Blastula:1k-cell, RNA in situ); 32 more
- dnajc28: (Blastula:Sphere, RNA in situ); (Gastrula:75%-epiboly, RNA in situ); 32 more
- qki2: (Gastrula:90%-epiboly, RT-PCR) PMID:26727370; (Gastrula:Shield, RT-PCR) PMID:26727370; 19 more
- erbb3b: (Pharyngula:Prim-25, RT-PCR) PMID:40481608
- cast: (Segmentation:10-13 somites, RT-PCR) PMID:18265014; (Segmentation:1-4 somites, RT-PCR) PMID:18265014; 24 more
- sb:eu1116: (Cleavage:16-cell, RNA in situ); (Cleavage:8-cell, RNA in situ); 32 more
- stra6 (signaling receptor and transporter of retinol STRA6): (Larval:Day 5, RT-PCR) PMID:29176573; (Hatching:Long-pec, RT-PCR) PMID:38699158; 1 more
- mia2: (Larval:Days 7-13, RT-PCR) PMID:33439675
- cflara: (Larval:Protruding-mouth, western) PMID:22213104; (Larval:Day 5, RT-PCR) PMID:24469044; 6 more
- dnah9: (Blastula:256-cell, RNA in situ) PMID:15716348; (Hatching:Long-pec, RT-PCR) PMID:20937855
- mgp: (Pharyngula:Prim-5, RT-PCR) PMID:16458082; (Pharyngula:Prim-15, RT-PCR) PMID:16458082; 13 more
- g6pc1a.1 (glucose-6-phosphatase catalytic subunit 1a, tandem duplicate 1): (Larval:Protruding-mouth, RT-PCR) PMID:25999794; (Larval:Day 6, RT-PCR) PMID:26903647; 8 more
- mecp2: (Cleavage:64-cell, RNA in situ); (Hatching:Long-pec, RNA in situ); 38 more
- neu3.1: (Cleavage:64-cell, RT-PCR) PMID:17708749; (Hatching:Pec-fin, RT-PCR) PMID:17708749; 28 more
- sv2a: (Larval:Days 7-13, RT-PCR) PMID:35686059; (Larval:Day 5, RT-PCR) PMID:35686059; 5 more
- cacna1fb: (Larval:Day 5, RT-PCR) PMID:19222870; (Larval:Protruding-mouth, RT-PCR) PMID:40429749
- dre-mir-30c: (Gastrula:75%-epiboly, RNA in situ) PMID:23755189; (Pharyngula:Prim-5, RNA in situ) PMID:23755189; 1 more
- nucks1a: (Cleavage:8-cell, RNA in situ); (Blastula:1k-cell, RNA in situ); 34 more
- marcksb: (Cleavage:32-cell, RT-PCR) PMID:21809467; (Gastrula:Shield, RT-PCR) PMID:21809467; 42 more
- grin2da: (Larval:Day 5, RT-PCR) PMID:30199544; (Larval:Day 4, RT-PCR) PMID:30199544
- sdc4: (Hatching:Long-pec, RT-PCR) PMID:27143125; (Segmentation:10-13 somites, RT-PCR) PMID:27143125; 18 more
- ddx11: (Gastrula:Shield, RNA in situ); (Blastula:128-cell, RNA in situ); 32 more
- ola1: (Cleavage:4-cell, RNA in situ); (Gastrula:50%-epiboly, RNA in situ); 32 more
- esrrgb: (Gastrula:Bud, RNA in situ); (Gastrula:90%-epiboly, RNA in situ); 16 more
- calcoco2: (Blastula:1k-cell, RNA in situ); (Blastula:High, RNA in situ); 32 more
- sb:eu677: (Segmentation:26+ somites, RNA in situ); (Blastula:512-cell, RNA in situ); 32 more
- gpx4a: (Pharyngula:Prim-5, RT-PCR) PMID:35563172; (Pharyngula:Prim-5, RT-PCR) PMID:26315538; 7 more
- tsc22d3: (Segmentation:10-13 somites, RT-PCR) PMID:23665588; (Zygote:1-cell, RNA in situ) PMID:23665588; 35 more
- col11a1a: (Larval:Protruding-mouth, RT-PCR) PMID:20102740; (Larval:Protruding-mouth, RT-PCR) PMID:32872105; 66 more
- hbae1.1: (Blastula:128-cell, RT-PCR) PMID:21614507; (Blastula:128-cell, RT-PCR) PMID:22537494; 110 more
- hes4: (Larval:Protruding-mouth, RT-PCR) PMID:21205785; (Pharyngula:Prim-5, RT-PCR) PMID:21205785; 1 more
- rgs4: (Blastula:30%-epiboly, RNA in situ) PMID:23052218; (Cleavage:4-cell, RNA in situ) PMID:23052218; 1 more
- sptan1: (Segmentation:20-25 somites, RNA in situ); (Cleavage:4-cell, RNA in situ); 34 more
- gch1: (Larval:Protruding-mouth, RT-PCR) PMID:34876467; (Larval:Day 5, RT-PCR) PMID:34876467; 3 more
- fgfbp2b: (Segmentation:26+ somites, RT-PCR) PMID:25139857; (Segmentation:5-9 somites, RNA in situ) PMID:29551495; 1 more
- wdr46: (Gastrula:Shield, RNA in situ); (Gastrula:Bud, RNA in situ); 4 more
- srsf6b (serine and arginine rich splicing factor 6b): (Larval:Protruding-mouth, RT-PCR) PMID:21468032; (Gastrula:Bud, RNA in situ); 33 more
- ano1b (anoctamin 1, calcium activated chloride channel b): (Adult, RT-PCR) PMID:30631052
- rnasel2: (Gastrula:90%-epiboly, RNA in situ) PMID:25980932; (Segmentation:26+ somites, RT-PCR) PMID:25980932; 60 more
- gnptg: (Larval:Protruding-mouth, RT-PCR) PMID:27241848
- atp2a1l: (Larval:Protruding-mouth, RT-PCR) PMID:40915331
- zic1: (Gastrula:Bud, RT-PCR) PMID:20463883; (Pharyngula:Prim-5, RT-PCR) PMID:22082871; 5 more
- dok7b: (Segmentation:5-9 somites, RT-PCR) PMID:20147321; (Segmentation:26+ somites, RT-PCR) PMID:20147321; 21 more
- rpl22: (Gastrula:Shield, RNA in situ) PMID:23449473; (Blastula:1k-cell, RNA in situ) PMID:23449473; 3 more
- cops4: (Segmentation:10-13 somites, RNA in situ); (Hatching:Long-pec, RNA in situ); 15 more
- cacnb2a (calcium voltage-gated channel auxiliary subunit beta 2a): (Larval:Protruding-mouth, RT-PCR) PMID:18419826; (Pharyngula:Prim-25, RT-PCR) PMID:18419826; 8 more
- matn3a: (Hatching:Long-pec, RT-PCR) PMID:15588228; (Larval:Protruding-mouth, RT-PCR) PMID:15588228; 2 more
- kcnh1b (potassium voltage-gated channel subfamily H member 1b): (Gastrula:90%-epiboly, RT-PCR) PMID:22927438; (Larval:Day 4, RT-PCR) PMID:22927438; 35 more
- mctp1b: (Zygote:1-cell, RNA in situ) PMID:32001375
- cemip2: (Cleavage:4-cell, RT-PCR) PMID:21896630; (Segmentation:20-25 somites, RNA in situ) PMID:21896629; 5 more
- lrrc3ca (leucine rich repeat containing 3Ca): (Pharyngula:High-pec, RNA in situ); (Segmentation:5-9 somites, RNA in situ); 32 more
- ccna2: (Adult, RT-PCR) PMID:29072584; (Gastrula:Shield, RT-PCR) PMID:16284195; 8 more
- abraxas1: (Segmentation:5-9 somites, RNA in situ); (Blastula:30%-epiboly, RNA in situ); 32 more
- ifi44f4: (Blastula:Oblong, RNA in situ); (Cleavage:8-cell, RNA in situ); 32 more
- orc1: (Segmentation:1-4 somites, RNA in situ) PMID:30696958; (Segmentation:5-9 somites, RNA in situ) PMID:30696958; 1 more
- dact3a: (Gastrula:Shield, RT-PCR) PMID:25266145; (Gastrula:Germ-ring, RNA in situ) PMID:25266145; 3 more
- pbx1b: (Hatching:Long-pec, RT-PCR) PMID:30355621
- syne2b: (Gastrula:Bud, RT-PCR) PMID:34222245
- egln1b: (Blastula:1k-cell, RT-PCR) PMID:38492922; (Gastrula:90%-epiboly, RT-PCR) PMID:38492922; 8 more
- slc7a11: (Pharyngula:Prim-5, RT-PCR) PMID:35563172; (Larval:Day 4, RT-PCR) PMID:35563172
- dapk2b: (Cleavage:32-cell, RNA in situ); (Gastrula:Germ-ring, RNA in situ); 32 more
- marco: (Adult, RT-PCR) PMID:41051174; (Larval:Day 5, RT-PCR) PMID:41051174; 4 more
- si:dkey-201l21.4: (Larval:Day 4, RNA-seq) PMID:35460543
- atp5f1c: (Adult, western) PMID:30916346
- mir196a-1: (Pharyngula:Prim-5, RT-PCR) PMID:21787766
- ccm2: (Gastrula:75%-epiboly, RT-PCR) PMID:23328253; (Zygote:1-cell, RNA in situ); 65 more
- chek2: (Larval:Protruding-mouth, RT-PCR) PMID:37149988; (Gastrula:75%-epiboly, RT-PCR) PMID:42169006; 12 more
- akap12b: (Blastula:Sphere, RNA in situ) PMID:26700682; (Gastrula:75%-epiboly, RT-PCR) PMID:25534553; 30 more
- fam50a: (Blastula:Sphere, RNA in situ) PMID:32703943; (Gastrula:Bud, RNA in situ) PMID:32703943; 2 more
- nbas: (Gastrula:Bud, RNA in situ) PMID:21227923; (Blastula:Sphere, RNA in situ) PMID:21227923; 1 more
- matk: (Segmentation:26+ somites, expression assay) PMID:23234507; (Blastula:128-cell, expression assay) PMID:23234507; 27 more
- fad: (Blastula:Oblong, RT-PCR) PMID:20138842; (Cleavage:4-cell, RT-PCR) PMID:20138842; 33 more
- sult1st8: (Larval:Days 21-29, RT-PCR) PMID:18632167; (Larval:Days 14-20, RT-PCR) PMID:18632167; 1 more
- myo9ab: (Larval:Day 4, RT-PCR) PMID:27259756; (Larval:Protruding-mouth, RT-PCR) PMID:27259756; 2 more
- atp11c: (Cleavage:8-cell, RNA in situ) PMID:32344036
- mir7146 (microRNA mir-7146): (Blastula:Sphere, northern) PMID:22408181; (Blastula:256-cell, northern) PMID:22408181; 2 more
- slc38a5b: (Hatching:Long-pec, RNA in situ); (Pharyngula:Prim-25, RNA in situ); 2 more
- chmp6b: (Cleavage:16-cell, RNA in situ); (Gastrula:50%-epiboly, RNA in situ); 32 more
- galnt9: (Larval:Protruding-mouth, RT-PCR) PMID:25026003; (Pharyngula:Prim-25, RT-PCR) PMID:25026003; 5 more
- pth1r: (Hatching:Long-pec, RT-PCR) PMID:23559631; (Pharyngula:Prim-5, RT-PCR) PMID:23559631; 3 more
- pccb: (Hatching:Pec-fin, RNA in situ); (Blastula:Oblong, RNA in situ); 33 more
- psmd5: (Cleavage:4-cell, RNA in situ); (Blastula:256-cell, RNA in situ); 32 more
- sms: (Hatching:Long-pec, RT-PCR) PMID:23714367
- kitlga: (Segmentation:5-9 somites, RT-PCR) PMID:20200213; (Segmentation:26+ somites, RT-PCR) PMID:20200213; 33 more
- sult3st4: (Blastula:512-cell, RNA in situ); (Gastrula:90%-epiboly, RT-PCR) PMID:22360938; 66 more
- pitx2: (Gastrula:50%-epiboly, RT-PCR) PMID:20044811; (Pharyngula:High-pec, RT-PCR) PMID:22303467; 13 more
- hsp90b1: (Larval:Day 6, RT-PCR) PMID:36527091; (Larval:Day 4, RT-PCR) PMID:22609279; 8 more
- khdrbs1b: (Zygote:1-cell, RNA in situ) PMID:29354154; (Blastula:30%-epiboly, RNA in situ); 6 more
- setdb1b: (Cleavage:64-cell, RNA in situ) PMID:18231586; (Cleavage:4-cell, RNA in situ) PMID:18231586; 11 more
- col24a1: (Blastula:128-cell, expression assay) PMID:26256560; (Blastula:512-cell, expression assay) PMID:26256560; 31 more
- tdrd12: (Pharyngula:Prim-5, RT-PCR) PMID:28590408; (Segmentation:20-25 somites, RT-PCR) PMID:28590408; 36 more
- shox2: (Pharyngula:Prim-5, RT-PCR) PMID:36594417
- stm: (Hatching:Long-pec, RNA in situ); (Pharyngula:High-pec, RNA in situ)
- cmpk2: (Larval:Day 6, RT-PCR) PMID:36309322
- zgc:162621: (Hatching:Pec-fin, RNA in situ); (Blastula:128-cell, RNA in situ); 32 more
- smc1a: (Blastula:Dome, RNA in situ); (Gastrula:Shield, RNA in situ); 34 more
- itgb3a: (Larval:Protruding-mouth, RT-PCR) PMID:17626277; (Pharyngula:Prim-25, RT-PCR) PMID:17626277; 16 more
- dmbx1b: (Pharyngula:Prim-15, RT-PCR) PMID:16733737; (Segmentation:26+ somites, RT-PCR) PMID:16733737; 11 more
- mtm1 (myotubularin 1): (Gastrula:90%-epiboly, RT-PCR) PMID:23818870; (Segmentation:20-25 somites, RT-PCR) PMID:23818870; 35 more
- immt (inner membrane mitochondrial protein): (Gastrula:Germ-ring, RNA in situ); (Gastrula:50%-epiboly, RNA in situ); 4 more
- cxxc5a: (Segmentation:1-4 somites, RT-PCR) PMID:27077543; (Segmentation:20-25 somites, RT-PCR) PMID:27077543; 12 more
- lgi3: (Larval:Protruding-mouth, RT-PCR) PMID:22053218; (Pharyngula:Prim-5, RT-PCR) PMID:22053218
